# POU3F2 (POU class 3 homeobox 2)

Organism: Homo sapiens
Source: ChEA3 tissue library, brain
Content: genes co-expressed with the factor in samples of this tissue

Co-expressed genes (300):
CTB-63M22.1, IGDCC3, RPS13, RPL36, RPS21, RPL11, RPL10A, RPL22, AC016739.2, RPS2, RPL13, RP11-621K7.1, FAM110A, RP11-36C20.1, ZNF90, AC006386.1, AC012005.1, H3-3A, RPL38, RPS26, RP11-452G18.2, NACA, AC018738.2, RANBP1, RP11-529J17.5,
RPL32, AC010970.2, RPL12, TRAJ26, CH17-184J24.2, TRBV25OR9-2, RPL24, FCF1P9, TRBV22OR9-2, RPL17, CH17-60O17.1, MTND5P34, TRBV23OR9-2, TRAJ43, TRAJ57, RP11-338I24.1, RPS27P18, RP11-228O6.2, RP11-406A20.5, RP11-449D8.3, RPL36P1, RP11-23A22.1, TRBV24OR9-2, OR51H2P, RP11-225B17.1,
RP6-14C6.3, IGLV3-7, TRAJ25, TRAJ50, RP11-138A23.1, RP4-813F11.3, TAAR7P, RP1-197O17.3, CTD-2351A8.1, RPS28P8, TRAJ56, TRAJ45, USP9YP15, RP11-1113L8.7, RPSA, RPL18AP17, TRAV31, IGLJ6, IGLV3-26, RP11-643N23.1, LL22NC03-24A12.8, OR51A2, RP11-507A3.1, PTP4A1P5, IGLJ5,
RP11-499P1.1, CRYGGP, RP11-313I2.6, IGLVV-66, RPL35AP12, CTD-3073N11.7, ELOCP15, ELOCP8, CDY2B, RP11-221H10.1, RP11-73B2.3, GS1-466O4.2, RP11-700E23.3, RP1-81D8.6, CTD-2206N4.1, CTD-2331H12.9, RP1-232L22__A.1, RP11-118E9.1, RP11-134N8.2, POLR2LP1, RP1-232L24.5, IGLVI-20, RP11-744J10.2, LL22NC03-48A11.14, TRIM60P10Y,
KRTAP23-1, AC092601.1, IGHV3-54, CTD-2358C21.2, TSPY25P, TRAPPC2P4, IGKV2-14, RP11-373F14.1, FTH1P9, RP11-529O20.2, TRAJ53, RAB9AP1, RAB9AP3, S100A7P3, PRR20FP, RP11-677O4.5, RP11-428G5.4, USP9YP17, RP11-864G5.7, IGHV1-12, RP11-373F14.2, RP11-100N3.2, GEMIN2P1, RPL37P21, IGKV1-32,
FTLP18, IGLVI-68, IGKV3D-34, RP11-539E17.3, RP11-417P24.1, RP1-300I2.3, LLNLF-191E4.2, AP000350.8, IGLVIV-66-1, RP1-249C1.1, RP11-429G17.2, IGHV1OR15-9, RP11-366N18.5, RP5-1193P9.2, RP11-324E6.4, RPS17, DASS-397D15.5, LL22NC03-23C6.12, AC078974.2, PPBPP1, RP11-370P15.1, RP11-37O16.8, RP11-147B8.3, IGKV2D-36, MTND1P7,
CH17-60O17.6, RP11-575N15.1, RP5-1004I9.2, RP11-196I18.2, AC006366.3, IGHVIII-5-2, RP1-43O17.2, IGKV3-25, TRAJ59, IGKV1OR2-11, IGKV1OR2-9, IGKV2-4, RP11-148O7.2, RP5-1014O16.9, IGLJ4, IGHV1-14, IGHV3-75, IGHVII-65-1, GS1-388B5.8, REXO1L5P, RP11-163I18.2, DEFB110, AC007322.3, IGHVII-15-1, AC006445.1,
DEFB108A, RP11-303G3.10, RP11-390C19.1, CTD-3216D2.4, CT47A6, IGKV3D-31, IGKV1D-32, RP11-473E1.1, RNF138P2, TSPY21P, PGBD4P6, RP4-655L22.5, ZYXP1, RPL7AP13, IGKV1-22, IGHV3-65, RP11-485B17.12, AC010655.1, RP11-651H2.1, CH17-60O17.4, AC010141.6, GU182357.5, AE000659.41, RP11-552E4.4, RP11-548K12.11,
TSPY16P, CDY8P, IGLC4, RP11-27G13.5, PLCE1P1, RCC2P2, DUSP21, SUMO2P5, RP11-552J9.11, ELOCP35, RP11-395E19.5, AC010086.5, RP11-443C10.3, RP11-726G23.6, RP11-1437A8.2, RP11-378N18.1, ELOCP12, ELOCP6, RP11-413N13.1, KRT18P53, RP11-427G18.1, GU182338.2, GU182360.3, IGHV1-68, IGLV3-6,
TRAJ60, IGHD2OR15-2A, IGHD2OR15-2B, IGKV3-31, IGLV3-30, GU182353.5, GU182355.5, AC009969.1, AC005042.1, AC006499.9, AC008622.1, AC010518.2, AC011380.1, AC012363.1, AC016734.1, AC022210.1, AC026449.1, AC055866.1, AC063956.1, AC063956.2, AC069499.1, AC073130.2, AC098784.1, AC104581.1, AC105009.1,
AL135842.1, AL138751.1, AL158839.1, AL162426.1, AL356135.1, AP001888.1, CH17-184J24.5, CR759815.1, CR847794.1, CT476828.15, CT476828.7, CT476828.8, GU182339.12, GU182339.6, GU182343.5, GU182347.12, GU182352.6, GU182354.3, GU182354.5, GU182358.3, IGHD1-1, IGHD1-14, IGHD1-20, IGHD1-26, IGHD1-7,
IGHD1OR15-1A, IGHD1OR15-1B, IGHD2-15, IGHD2-2, IGHD2-21, IGHD2-8, IGHD3-16, IGHD3-22, IGHD3-3, IGHD3-9, IGHD4-11, IGHD4-17, IGHD4-23, IGHD4-4, IGHD4OR15-4A, IGHD4OR15-4B, IGHD5-12, IGHD5-18, IGHD5-24, IGHD5-5, IGHD5OR15-5A, IGHD5OR15-5B, IGHD6-13, IGHD6-19, IGHD6-25
